NR2F6 (nuclear receptor subfamily 2 group F member 6)
Homo sapiens, DoRothEA

Confidence scale: A (highest, curated) to E (lowest, predicted from motifs or co-expression)

Confidence C, negative mode of regulation (32):
AFF1 AGPAT3 APOB ARHGEF16 ARID5B ASPSCR1 ATP2B2 CCDC12 GPT2 GRAMD4 HIVEP2 IMPA2 KSR1 LHCGR LSM4 MVK MYO18A OSBPL10 PHACTR2 PLCB1 PLCD3 PTPRF RAB11FIP4 RAB31 RBPJ
RXRA SFXN5 SLC1A7 SPAG9 TRNP1 TTC7A VPS54
